Organism: Schizosaccharomyces pombe
Source: Gene Ontology annotations
Aspect: cellular component
Evidence codes: EXP inferred from experiment; IBA biological aspect of ancestor; IDA direct assay; IPI physical interaction

Genes annotated directly (8):
- tcb1 (tricalbin, C2 domain protein (phospholipid binding) ER-plasma membrane tethering protein Tcb1): is active in, IDA PMID:39239853; IDA PMID:40629316
- tcb3 (tricalbin): is active in, IDA PMID:40629316
- ltc1 (sterol transfer protein Ltc1): is active in, IDA PMID:32320462; IDA PMID:40124504; IBA
- scs2 (VAP family protein): is active in, EXP PMID:29290560
- duc1 (protein duc1): is active in, IPI with scs2 PMID:39239853
- ist2 (transporter Ist2): is active in, IDA PMID:39239853
- hob2 (protein hob2): is active in, IDA PMID:39239853
- ltc2 (BAR and PH domain-containing protein): is active in, IDA PMID:39239853

GO term: endoplasmic reticulum-plasma membrane contact site
A contact site between the endoplasmic reticulum membrane and the plasma membrane, structured by bridging complexes.
Identifier: GO:0140268
Synonyms: endoplasmic reticulum-plasma membrane contact junction; EPCS; ER-plasma membrane contact site; ER-PM contact site
Parent terms: is a organelle membrane contact site
